# inositol lipid-mediated signaling (GO:0048017)

Organism: Mus musculus
Source: miEAA, GO Annotations indirect mature

microRNAs (1):
- mmu-miR-181a-5p
